# Obesity_Adipose tissue_GSE4692

Organism: Homo sapiens
Source: Harmonizome dataset GEO Signatures of Differentially Expressed Genes for Diseases
Set type: disease perturbation
Association: gene-disease associations by differential expression of gene following disease perturbation
Measurement: gene expression by microarray

Increased expression (300):
TLCD2, LOXL2, TMEM88, SPARCL1, TMEM109, MTMR11, TRPM3, ADAP2, TSPAN4, MAT1A, MEST, FOLR2, GPC1, CD34, ACTN4, PLXDC2, NAGLU, KCNA1, EMILIN2, DHX32, ENTPD2, HTRA1, LBP, ALDOB, MUSTN1,
RHBDL1, NTSR2, UBA5, CYP8B1, ADAMTSL4, LIPF, SNTB2, UACA, RAB31, TMEM147, SORD, CCDC28B, HFE, POP1, TM4SF1, ADCY9, CRYAB, EBPL, PLA1A, PLAT, GNA11, RANBP1, TCTA, SMOC2, RAB32,
CD163, EMCN, FHIP1A, UAP1, ASL, PLPP3, IL11RA, PRDX6, ANXA1, TMEM41A, VKORC1, CCL11, CTNNBIP1, COL5A1, TMEM101, IGFBP6, RTN2, FMO2, NEK6, PAXX, CTSV, TMEM132A, DMRT2, EFEMP2, PAMR1,
PIGK, TGFBRAP1, NAP1L1, ATP1A1, CDKN2B, ECE1, TUBB6, DPEP1, KIFC3, PRX, ART3, MIDN, TCIM, IGF2R, TNFAIP1, POFUT4, TRIP10, RALB, TMEM100, CASTOR1, SYNDIG1, PCNX4, EHD2, HSD17B7, RAB5C,
GSDME, BOC, TTR, RER1, EEPD1, BICD2, NDN, CMKLR2, WTIP, FAF2, SYF2, H1-0, ATG10, RSL1D1, CRTAP, TRIM16, MPC2, SFRP5, IFT43, RCOR2, PEDS1, SORBS1, DERA, PI16, PLIN4,
SYBU, MXRA8, ENDOU, BPIFB6, ATP6V0E2, GLUD1, UNC119, MAP1LC3B, BICC1, TM2D2, QPCTL, SERPINA3, ABI2, STX12, FADS3, SLC5A6, CYB561, RAB3IL1, SLC22A17, PIGC, MYO1B, PHLDB1, VEGFA, TMEM216, MFAP5,
AKR1C3, CMTM3, PC, THBS3, PPP2R5D, CDC42EP1, LPIN1, MOGAT2, CLN8, CERCAM, NTRK2, RAMP2, ATP10A, SMTN, XDH, S100A16, KRT79, RRAS, LRRC14, RARRES2, UFSP2, NKAPL, TNFRSF12A, NAV1, CTBP2,
TMEM45B, TFIP11, OSR1, TMEM205, TBCD, C2, TMEM252, TRAIP, GXYLT2, FRMD6, SDSL, PHGDH, FSTL3, TIMP2, ZNF148, DUOXA1, CREB3L2, VNN1, PODN, ARHGEF7, VLDLR, SMAP1, AZGP1, ITGB1, CCDC47,
MYL4, MAGI1, SERPINB6, LIMS2, IL17RC, F2, ITGBL1, HBP1, CKB, FGF13-AS1, ZNF25, SPRYD7, NEDD8, SLC22A3, CYS1, ACSL3, B3GNT1, RHOA, SBDS, ATP9A, FKBP7, FAM161A, ZWINT, RBPMS, LOXL1,
NMT1, CPNE8, PAPSS2, SOX7, UNCX, DNASE1L1, DBP, PCCA, MPDZ, P3H3, PTGR1, TAX1BP3, MTAP, OLFML3, MARVELD1, CTNNA1, CTPS1, PLEKHF1, TBC1D19, EIF1AX, CPEB1, PON2, NUDT18, BCAR3, INHA,
ACVRL1, ABCF1, ETF1, SELENOF, CPNE2, ISLR2, NDRG1, DDX56, JAGN1, YAP1, PPIC, GRB14, TFPI2, CHST1, FGF7, VAMP3, SH3TC1, CBX6, CARHSP1, AMHR2, SBSN, NOTCH3, ZNF76, RAB2A, FIG4,
OPTN, PICALM, HILPDA, IER3, AS3MT, SLC16A12, PCDHB15, JDP2, CHTF8, PLS3, DSE, EFHD1, GKAP1, PRTN3, C1QTNF6, OLFML1, BMP4, SYAP1, S100A6, ACAT2, CAVIN3, IAH1, BCL2L13, TUBE1, CDV3

Decreased expression (300):
TIMD4, CD19, SOCS1, BTLA, CD3D, FCRL1, RALGPS2, TAF1D, CCL19, TBC1D10C, NFKBIE, NCF1, PHF23, GNG2, B3GAT3, TRIM59, ARF6, DALRD3, CCL21, CLIC1, STK10, LSR, MPPE1, PVALB, IMMT,
SLC25A12, IMPA2, NKG7, VAV1, GRAP, BTK, PCLAF, CXCR3, CCR6, STAP1, SASH3, CR2, CD72, IFNG, SIGLEC10, CYP1A1, CXCR6, ARHGAP9, NOCT, CPT2, MTF2, MYL1, ZBTB12, TNNT3, ARHGAP45,
MCRIP2, LCTL, UCP1, SNX5, QTRT1, FCRLA, DPM2, PRDX3, ADAR, CCR7, ARL5C, CTSS, UBA7, DDX51, IER2, TGIF1, LSP1, SUSD3, ALG12, KCNJ16, ZAP70, MADD, TOMM34, SAMSN1, SNX2,
ITGB7, SERPINB1, INCENP, TERF2, RIOX2, STK17B, WAS, DUT, TMEM131L, KIN, RNF115, IL10RA, PRKAR1A, YEATS4, SLC15A3, CLEC1B, EPHX2, HAT1, ACTR2, ANKRD44, LPXN, LPCAT2, NXPE2, CEPT1, VARS1,
RNASE6, UBE2T, TMEM108, FGFR1OP2, GYS2, CD160, IFI30, ABTB2, CBR3, GLIPR1, HLA-DQB1, GSDMD, CKM, PPP2CA, CIAPIN1, PRKCB, FERMT3, CCNQ, LRRK1, PTPN6, RGS14, NCF4, PGLS, SPIC, HSPE1,
B3GNT5, STAT1, PSENEN, ZNHIT2, CD28, SELPLG, CXCL10, MRPS26, GPR68, GPR183, PTPRC, TIPE2, RHEBL1, EZR, CKMT2, CDC20, GIMAP1-GIMAP5, CYFIP2, BIRC3, GMIP, STRBP, SLC38A2, ISG20L2, ADCY7, RPS15A,
CASP1, BTG2, GADD45B, TRAF4, GNL3L, VPREB3, FBXL6, CITED4, GIT2, CRELD2, DENND1C, FAM111A, NME3, EVL, CYRIB, UGCG, TRAF1, SLC39A4, CD8B, CKS2, BCDIN3D, PTPN22, CNTN1, CXCR5, RIPK3,
MS4A1, FASTKD4, ARHGAP15, TFAM, BEND5, SLC12A2, PSTPIP1, ISY1-RAB43, SEC11C, SHMT2, RETSAT, HLA-DOB, TSPAN32, BLNK, PRELID1, OASL, GSTA3, LAT2, KCTD14, PDCD4, MSH6, PPP4R3A, TLR1, TARDBP, DMAC2,
CBFA2T3, CDK2AP2, ELL3, RAC2, HMBS, BECN1, PSIP1, ARHGEF1, SRPK3, BPIFB3, TBC1D8, PTPRCAP, HLA-DOA, TMEM120A, PTPN7, THOC6, ZNF143, TM6SF1, SIT1, TUFM, MYO1G, LCP1, CD37, P2RY13, ITGAL,
SEPTIN6, GCH1, GIMAP8, GATA3, B3GNT8, MOB3A, TRPV2, APOBEC2, C16orf54, CYBC1, TNNI2, MAP4K1, SNN, RELB, PANX1, CYLD, FBXL14, CCL5, GSTM3, TRIM5, HSPB6, PLD4, MYC, IRF8, MTHFD1L,
CST7, SAMM50, FGD2, GIMAP6, POLI, MIS12, HDGFL2, ARFRP1, SLC7A10, OTOP1, RFTN1, ALG14, RPL12, YWHAZ, FAM78A, DES, CDH1, PARP11, FLCN, SEC11A, TAP1, RASSF2, HLA-DMA, FAM187A, EVI2A,
CYP2F1, CCL2, ARHGEF4, LCN2, JAML, DDHD1, RPS11, CALHM2, ANGPTL4, CDCA7, NOP2, POLD2, TMEM176B, IRF1, SYK, PPA1, LARP7, TSPAN33, S1PR4, CCL22, RILPL2, PTCD2, CNPPD1, NPM1, LGALS12

Study: GSE4692
Link: http://www.ncbi.nlm.nih.gov/geo/query/acc.cgi?acc=GSE4692
